microRNA set: Rxrb
Species: Mus musculus
Database: miEAA, miRTarBase mature

microRNAs (5):
- mmu-miR-466h-5p
- mmu-miR-466j
- mmu-miR-466m-5p
- mmu-miR-669m-5p
- mmu-miR-677-5p
